GO term: mRNA cis splicing, via spliceosome
Species: Homo sapiens
Database: Gene Ontology annotations
Description: The joining together, after removal of an intervening sequence composed of one or more introns, of two segments of the same RNA molecule via spliceosomal catalysis to produce an mRNA composed only of exon sequences that all came from the same primary transcript.
Identifier: GO:0045292
Synonyms: nuclear mRNA cis splicing, via spliceosome
Parent terms: is a mRNA splicing, via spliceosome
Child terms with annotated genes: cis assembly of pre-catalytic spliceosome (2); mRNA 5'-splice site recognition (23)
Aspect: biological process
Evidence codes: IBA biological aspect of ancestor; IDA direct assay; IEA electronic annotation; IMP mutant phenotype

Genes annotated directly (8):
- C9orf78 (chromosome 9 open reading frame 78): involved in, IMP PMID:35241646
- CCDC12 (coiled-coil domain containing 12): involved in, IMP PMID:41690343
- DCPS (decapping enzyme, scavenger): involved in, IDA PMID:18426921
- NCBP2 (nuclear cap binding protein subunit 2): involved in, IDA PMID:18426921; IEA
- RBM22 (RNA binding motif protein 22): involved in, IDA PMID:22246180
- SDE2 (spliceosome associated SDE2): involved in, IMP PMID:34365507; IBA
- SF3A1 (splicing factor 3a subunit 1): involved in, IEA; IBA
- WBP4 (WW domain binding protein 4): involved in, IDA PMID:19592703

Genes annotated directly: involved in, IEA (5):
NCBP2L, PRP4K, PRPF40A, PRPF40B, RBM17

Genes annotated directly: involved in, IBA (16):
PRPF8, SF3B1, CACTIN, PRPF4, YJU2, SART1, SLU7, YJU2B, CWC15, CLNS1A, BCAS2, SF1, SF3A3, AAR2, SYF2, CWC22

Further genes annotated to more specific terms (25):
- DDX23 (DEAD-box helicase 23)
- Homo sapiens (human) HSALNT0209346
- Homo sapiens (human) ncRNA
- Homo sapiens (human) novel transcript
- Homo sapiens (human) novel transcript, antisense to SNX6
- Homo sapiens (human) RNA, U11 small nuclear
- LINC00869 (long independently transcribed non-coding RNA 869)
- LINC01138 (long independently transcribed non-coding RNA 1138)
- LINC01780 (long independently transcribed non-coding RNA 1780)
- LINC03126 (long independently transcribed non-coding RNA 3126)
- LOC105370449 (uncharacterized LOC105370449)
- LOC105375683 (uncharacterized LOC105375683)
- LOC124904613 (U1 spliceosomal RNA)
- PRPF39 (pre-mRNA processing factor 39)
- PSIP1 (PC4 and SRSF1 interacting protein 1)
- PVT1 (Pvt1 oncogene)
- RNVU1-30 (RNA, variant U1 small nuclear 30)
- SFSWAP (splicing factor SWAP)
- SNRNP200 (small nuclear ribonucleoprotein U5 subunit 200)
- SNRPC (small nuclear ribonucleoprotein polypeptide C)
- SRSF1 (serine and arginine rich splicing factor 1)
- SRSF12 (serine and arginine rich splicing factor 12)
- TAF12-DT (TAF12 divergent transcript)
- TTTY14 (testis expressed transcript, Y-linked 14)
- WEE2-AS1 (WEE2 antisense RNA 1)
